microRNA set: GCGUGGG
Species: Homo sapiens
Database: miEAA, miRBase Seed family mature

microRNAs (1):
- hsa-miR-6853-5p
